Phenotype: larval antenno-maxillary sensory complex
Species: Drosophila melanogaster
Database: FlyBase phenotype annotations (phenotypic class, or the anatomical structure affected)
Description: A cluster of sense organs on a protuberance on either side of the anterior tip of the larval head. It contains the dorsal organ, the terminal organ and the ventral organ.
Identifier: FBbt:00002640
Synonyms: larval antennomaxillary complex
Parent terms: is a sensory cluster; part of larval head
Child terms with annotated genes: dorsal organ (3); terminal organ (10); ventral organ (1)

Genes whose perturbation gives this phenotype (3):
- eya (eyes absent): eya<D1> (embryonic stage) PMID:9527880
- rho (rhomboid): rho<5> PMID:2110920
- stmA (stambha A): stmA<1> PMID:11910128

Further genes annotated to more specific terms (10):
- dco (discs overgrown)
- nej (nejire)
- ss (spineless)
- Dfd (Deformed)
- ems (empty spiracles)
- oc (ocelliless)
- lush (lush)
- l(2)gd1 (lethal (2) giant discs 1)
- Dll (Distal-less)
- btd (buttonhead)
